Transcription factor: CTCF (CCCTC-binding factor)
Organism: Homo sapiens
Source: UniBind robust binding sites (part 1 of 14)
Method: ChIP-seq peaks with a well-placed motif match, within 1000 bases of a transcription start site; from most of the collection's experiments

Genes with a site, most supported first (34866):
AP001107.5, RN7SL2, AL627171.1, ENSG00000282885, LINC01569, AP000757.2, SNHG17, DIAPH1, FBXO34, FBXO34-AS1, DHX8, ACBD4, COIL, U2AF2, GNAI2, ENSG00000253438, ENSG00000234771, TCTN3, ATP5MC2, RHOF, GPRC5B, AC062037.3, PPM1F, ELOA-AS1, PAFAH2,
SF3A3, COMTD1, DTX4, CLPB, UPK2, MTMR6, MED4, Y_RNA, CDH24, HDDC3, AC010761.5, HSD17B14, PDIA6, ENSG00000289567, ENSG00000229498, DDX18, AC074286.1, ADNP, ENSG00000224086, NBN, AHCYL1, CDC42SE1, GABPB2, AL162591.2, ARHGEF2,
SNRPE, TMCC2, DUSP13B, KAT5, AC005865.2, ENSG00000291189, MIR614, AQP6, ENSG00000257808, AAAS, ALKBH2, CIDEB, LTB4R2, SRSF5, CALM1, ABCA3, ABCA17P, CHD9, C1QBP, ENSG00000267986, ARRDC2, DHX34, ENSG00000288827, ASNSD1, ASDURF,
ENSG00000286165, LPIN3, LOC101927344, LINC02029, ENSG00000286691, TDRD7, AL512590.3, SCAI, TNFRSF8, ENSG00000244619, AL590666.4, RBM17, UBE2L6, AP001160.3, TMEM179B, ARHGEF17, AP001972.4, C1RL-AS1, C1RL, HOXC5, AC026120.3, TSFM, TOX4, RAB2B, KHNYN,
CBLN3, MESP2, SPATA41, PDZD9, IL34, TLCD1, AC010761.6, CUEDC1, GH1, PALM, AC018761.2, DAND5, SARS2, APOB, DCTN1, RNU1-38P, MIR153-1, AL161937.1, AL109806.2, MRPL39, ZCCHC4, PDE7B-AS1, NYAP1, AC092849.3, PLEKHG5,
AL445490.1, ADPRS, STXBP3, CFAP276, AC103925.1, LINC01353, PRPF18, AP000640.1, USP2-AS1, SNX19, ENSG00000241146, AL159978.1, VPS36, LRP10, NOP10, NUTM1, ENSG00000259564, LOC101929566, ERCC4, TMEM170A, ENSG00000261717, ENSG00000291051, ENSG00000260498, WRAP53, TP53,
CCR7, ENSG00000213228, RGS9, RPL38, ARK2N, FLT3LG, ENSG00000273189, AC093904.1, TP53I3, NHEJ1, AGFG1, MIR5703, PSMD1, ENSG00000124097, CRBN, ARL8B, PARP3, RRP9, AC097015.1, PSMD6, LOC105377727, BNIP1, ENSG00000253172, FAF2, MAPK9-DT,
LINC02980, PPARD, ARMC12, ENSG00000232909, BYSL, MED20, ENSG00000288721, HINT3, AL138916.1, LPAL2, STK17A, ELN, LMTK2, PMPCB, CPED1, ZNF398, PPP2CB, AC064807.3, FXN, ENSG00000285130, ZBTB34, AL009181.1, ARTN, OMA1, AL035411.3,
S100A2, THBS3, AL513314.1, EPC1, ENSG00000233825, ZNF25, ZNF25-DT, LINC02641, LINC02716, LINC02733, POLD4, P2RY6, ATN1, LINC02366, PCBP2, ENSG00000237879, ENSG00000259060, LOC105370705, IRF9, ATP5MJ, COXFA4L3, ENSG00000273674, AP4E1, AC090826.2, RGMA,
HSD3B7, LOC105371240, POLR2C, TAF1C, ENSG00000265460, ENSG00000265799, SEMA6B, NRTN, ELAVL1, MRPS12, LOC124904731, SCTR-AS1, AL034548.1, SDCBP2, AL133396.2, ENSG00000288593, LINC00229, LOC730668, LINC02925, PPP6R2, C3orf49, MIR6825, RPN1, STAG1, STAG1-DT,
ZBBX, ENSG00000271483, ENSG00000288549, AC093523.1, THBS4-AS1, ENSG00000228737, PCDH1, AC011374.1, ENSG00000253445, ATP6V0CP3, SCIRT, AARS2, VTA1, NMBR, ACTB, AC006960.3, ENSG00000225969, FAM131B-AS2, LOC101929488, PIGO, PIGO-AS1, ALAD, NOL9, TAS1R1, AC254633.1,
ENSG00000224321, OTUD3, ZNF593, C1orf232, COL8A2, MTF1, ENSG00000230955, RPL21P25, SLC44A3-AS1, RHOC, ENSG00000261595, AL390066.1, CHD1L, TIPE2, NPR1, MUC1, DTL, INTS7, HIF1AN, LZTS2, KCNIP2, SUFU, AC107884.2, ENSG00000289518, ARL2,
ARL2-SNX15, CDC42EP2, RBM4B, MYO7A, MLF2, ENSG00000255790, FMNL3, DIP2B, IGFBP6, ENSG00000258230, SUCLA2, NUDT15, LOC101929718, THBS1, CD276, ENSG00000260430, ABCC12, NAE1, DPEP2, ATMIN, ENSG00000260213, ENSG00000289977, PDK2, AC002401.4, H1-9P,
AC005972.3, NOL11, GPR142, ENSG00000279886, SH3GL1, FEM1A, AC005523.1, AC008635.1, BRSK1, ENSG00000279063, CD8A, SYS1, SYS1-DBNDD2, ENSG00000237945, ENSG00000230866, ABHD14B, GRAMD1C, CEP70, TNK2, RNU7-18P, ENSG00000254363, SLC36A1, TFEB, VEGFA, AL136131.3,
MED23, ENPP3, MIR1322, AC025871.2, EXTL3, RBIS, AL591222.1, ATOSB, BICD2, ENSG00000289031, MIR4672, MIR34AHG, LNCTAM34A, VPS13D, FUCA1, RCC1, MATN1-AS1, AGO1, LOC107984948, TRABD2B, S1PR1, LOC101928718, WNT2B, ATP8B2, MIR5187,
TPR, ODR4, IPO9, IPO9-AS1, AL732292.2, LINC00705, MANCR, FAM241B, FGF8, PPRC1, AC116021.1, LINC02724, AP5B1, GAL3ST3, AP001107.3, ARAP1, STARD10, KCTD14, ENSG00000287245, MIR100HG, RAD52, C1R, DDX47, SCAF11, ENSG00000289046,
CACNB3, SMARCD1, ENSG00000255866, GLIPR1L1, AC121761.2, AL139384.2, MIR7843, ENSG00000284959, AL136040.2, TTC7B-AS2, CCDC88C-DT, KATNBL1, EXD1, CHP1, TPM1, LINGO1, AC007601.2, B9D1, AC124066.1, RPS2P46, CD300LG, AC006487.2, LRRC59, MRPL38, TPGS1,
ENSG00000266933, REXO1, AC092068.2, NFILZ, LGI4, DMKN, ENSG00000213904, ERCC1, DACT3-AS1, KPTN, ENSG00000268061, NAPA, FLJ33534, CIMIP5, SLC4A5, LOC102724497, RBM45, OTOS, ZNF343, BCL2L1, RIPOR3, PTK6, AATBC, MIR6819, OXTR,
B4GALT4, SNX18, PCBD2, ENSG00000279799, DPYSL3, LSM11, RARS1, NDUFAF4, REPS1, ENSG00000196295, ZNF3, AHCYL2, RHOBTB2-AS1, SLC25A51, TOR2A, ENSG00000288956, STAG2, ENSG00000232412, KIF1B, PIGV, SMIM12, TRAPPC3, LINC02811, ENSG00000291138, CYB561D1,
KCNA2, REG4, NUDT17, C1orf220, CDC73, MIR1915, INPP5F, SAA3P, CATSPERZ, NRXN2, MIR194-2HG, PITPNM1, DNAJB13, AP003031.1, MAML2, CFAP68, FDXACB1, ENSG00000258529, APOA5, GRIK4, AC022276.1, TMBIM6, RPLP0, PXN-AS1, PLA2G1B,
DHRS4, DHRS4-AS1, RN7SL3, MAPK1IP1L, AC005225.2, ENSG00000279495, LOC105370802, RAB27A, ENSG00000260173, C15orf40, ENSG00000288850, MGRN1, TRADD, RNU4-30P, NOB1, AC099524.1, ENSG00000289733, SLC2A4, SPECC1, ENSG00000280177, ENSG00000264488, HROB, MED13, ENSG00000289293, SMIM5,
AC129510.1, SNRPD1, SLC14A2, RPL36, PRKCSH, ODAD3, AC010319.5, GMIP, TSLIG3C, HNRNPUL1, POU2F2, ENSG00000254887, MIR4323, GYS1, RUVBL2, ENSG00000259863, GORASP2, CHROMR, EPHA4, PTMA, LOC124904963, CST9, AL035106.1, TCEA2, GET1,
CRYBB2P1, ENSG00000235237, ENSG00000272762, ABHD14A-ACY1, ABHD14A, ENSG00000173366, AC137936.1, RPP14, HTD2, UTP3, ELMOD2, LOC105377503, AC008914.1, TAF7, ENSG00000288095, ABLIM3, LINC01600, LINC02521, C6orf89, PPIL4, FAM220A, SMIM10L3, POLR1F, HOXA10, HOXA10-HOXA9,
TRGV7, MTERF1, LOC112267986, POP7, SLC12A9, SLC12A9-AS1, ENSG00000285907, CDK9, LOC107987142, ABCA2, FAAP20, NECAP2, C1orf52, RPL5, LAMTOR5-AS1, IL20, STUM, LOC124904530, COG2, ENSG00000235021, MCM10, AL844892.2, LINC02944, STIM1, STIM1-AS1,
AC090587.2, MRPL17, IFT46, SLC37A4, U47924.1, AC006197.2, TMEM106C, ENSG00000279840, SUOX, CABP1, EFNB2, AL133445.3, ENSG00000137843, SPG11, SNAPC5, LINC02351, ZNF843, NRN1L, VPS4A, BCL6B, AC015908.2, ENSG00000289964, AC068418.1, DHRS13, PHOSPHO1,
MC5R, ESCO1, MRO, PIP5K1C, MRPL34, CCDC124, NPAS1, CA11, ZNF616, LOC100506474, ENSG00000271443, CCDC85A, AC022201.2, TIMCC, PPIAP68, ATG16L1, FITM2, YDJC, RNF215, SMTN, SELENOM, LINC01399, MB, RPL32, LINC00620,
AC099332.1, KLHDC8B, INKA1, SEMA3B, MIR6872, IL17RD, LINC01990, AC092933.2, NSD2, SLC30A5, AC008438.2, DIAPH1-AS1, ENSG00000279204, LCP2, ENSG00000238221, RPL10A, ANKRD6, AL133538.1, GPER1, ELMO1, ZNF425, RN7SL521P, ZNF212, DECR1, CTHRC1,
ENSG00000253819, CASC11, PLEC, ERMP1, RPP25L, UBE4B, FHAD1, OLFML3, ITGA10, RN7SL444P, NES, PRDX6-AS1, ELF3, ENSG00000234678, ENSG00000237980, PFKFB3, PFKFB3-AS1, CNNM2, LOC107984265, OR51D1, ENSG00000279266, RAG1, TRAF6, ENSG00000280331, ZNHIT2,
AP003068.3, ENSG00000278952, NUDT8, PDE2A, PDE2A-AS1, ENSG00000255239, CBL, LOC124902860, STYK1, YARS2, AC087588.3, ENSG00000279875, ENSG00000258017, DNAJC22, CISTR, VHRT, RBM19, SUDS3, LOC124903031, ENSG00000223458, LINC02324, ENSG00000258446, LPCAT4, AQR, RASGRP1,
RNU5B-1, EARS2, UBFD1, ENSG00000260249, AC020978.5, AC099508.1, LRRC37B, ENSG00000264300, MIEN1, MPP2, SCRN2, LINC02875, BPTF, PRO1804, PDE4A, RAB8A, PLEKHG2, CEACAM1, EML2, QPCTL, ODAD1, LOC124906195, AC022210.2, LIMS2, GPR17,
TTC21B, METTL5, AC114803.1, PDYN-AS1, RAB5IF, ENSG00000272259, KLHL22, IGLV6-57, IGLV3-21, ENSG00000226912, MIAT, IL12A, WDR41, DTWD2, FGF18, GRM4, ENSG00000124593, FRS3, PRICKLE4, PRIM2, FIS1, CREB3L2, ENSG00000269954, R3HCC1, AP3M2,
AC103724.3, MAFA, ENSG00000231991, COL27A1, ENDOG, PTPA, SNHG7, AL807752.3, DPH7, TMEM82, CEP85, ENSG00000231207, YTHDF2, ENSG00000289291, ENSG00000238139, AL356488.2, SCARNA2, AL391069.1, ENSG00000238279, ENSG00000289935, DENND4B, DUSP23, PIGC, TUBGCP2, XNDC1CP,
EIF3F, ENSG00000255267, AP001885.2, CUL5, AP003307.1, DRC12, ENSG00000289398, POLR3B, GPN3, FAM216A, MIR7107, ENSG00000279135, NEK5, LOC101929657, ENSG00000270433, RPS29, AL583722.2, TEDC1, NDUFAB1, TBX6, ATP6V0D1, ATP6V0D1-DT, AC025280.2, NCBP3, RN7SL784P,
RPL26, ENSG00000263809, ENSG00000288750, USP22, RSAD1, CASKIN2, TSEN54, AP002478.2, ZNF20, MEGF8, ENSG00000279161, KDELR1, LINC01864, SLC9A4, PDRG1, ZNF341, LOC124904890, SCAND1, HNF4A-AS1, ENSG00000288885, Z82214.1, ENSG00000273137, SCAP, RAB7A, EPHB1,
EEF1A1P45, ENSG00000273179, CCDC149, PRELID3BP5, AC025437.4, ENSG00000253978, ZNF354A, AL139807.1, LOC730101, NUS1, ENSG00000289372, SGK1, PRSS51, POMK, CSPP1, COPS5, SAXO1, RRAGA, LOC101926948, EPB41L4B, MIR3960, MIR2861, SNAPC4, PLXNB3, ISG15,
ENSG00000217801, AL645608.8, CENPS-CORT, CENPS, AL139424.1, FNDC5, AL596257.1, GCLM, DDX20, TRIM46, KRTCAP2, AIM2, FMO4, IBA57, SGPL1, ENSG00000289738, RNU6-883P, PPIF, TSSC4, LMO1, PRMT3, AP002358.1, DAGLA, ENSG00000289058, ENSG00000269968,
LPCAT3, LETMD1, LOC124902947, LINC02420, AC091214.1, DYNLL1, ENSG00000279001, CNIH1, SPTB, MIR4512, DCTPP1, GSE1, GEMIN4, DBIL5P, CHRNE, ASGR1, AC104564.4, PSMD11, NLE1, AC022706.1, MIR6884, SNORD124, SOCS3, SOCS3-DT, ENSG00000266955,
AC004528.1, CIRBP, TRAPPC5, ENSG00000269842, ENSG00000267110, MTA3, SPR, TTL, ERMN, AC010894.3, ENSG00000237126, SRC, TGM2, AL133520.1, MPST, EXOG, NCKIPSD, ENSG00000244668, EPHB3, XXYLT1, ATP5ME, MYL5, SRD5A3, ENSG00000288695, EXOC1-AS1,
CEP135, KDM3B, MYLK4, TNFRSF21, AL356859.1, CRYBG1, MTRES1, L3MBTL3, RNF216P1, ENSG00000280890, ZNF786, ENSG00000287301, ENSG00000275386, NR6A1, FBXW5, C8G, NPDC1, SLC9A7, ENSG00000272438, PINK1, MIR6084, GRHL3, LINC02800, LINC00853, ENSG00000225506,
SH3GLB1, CLCA4-AS1, LINC01140, PRUNE1, HAX1, RUSC1, RUSC1-AS1, ENSG00000229291, MIR3663HG, MIR3663, PSTK, LOC124902623, RELT, CFAP54, SRSF9, SPART-AS1, SPART, RNASEH2B, UCHL3, ENSG00000261553, DMAC2L, ATP6V1D, EIF2S1, MOK, THSD4,
CT62, ENSG00000279708, ZNRF1, WWOX, GOSR1, PLXDC1, BECN1, PSME3, MIR6781, HOXB5, AC091062.1, CLUL1, RPS15, ZNF554, ENSG00000267082, ANKLE1, REX1BD, CATSPERG, EHD2, AC008655.2, DIRC3, NSFL1C, AP5S1, MAFB, AL354813.1,
PATZ1, ENSG00000213888, CYB5R3, MOV10L1, LINC03143, RNF7, ENSG00000285558, MISO1, ENSG00000250634, LINC02265, ENSG00000250106, RNU6-1148P, ENSG00000253865, STK10, LYRM4-AS1, ZSCAN31, ENSG00000226004, ENSG00000229922, ENSG00000177418, ENSG00000253695, PINX1, ENSG00000247570, TEX48, AL161785.2, RNF224,
BCLAF3, TREX2, HAUS7, RCC2-AS1, FLG-AS1, NEK2-DT, SLC29A3, ACTA2-AS1, ENSG00000288844, NFKB2, GLYATL1-AS1, RASGRP2, FIBP, NLRX1, USP2, SMARCC2, AC073896.4, BAZ2A, GLI1, B4GALNT1, NR2C1, LINC02401, PDS5B, TMEM272, ENSG00000285444,
TTC5, AL356019.1, PRMT5-DT, DNAAF2, CCDC177, VPS18, AC106028.2, AC106028.4, AC118658.1, POLR3E, ENSG00000280376, CARMIL2, PMFBP1, PIEZO1, ENSG00000214999, AMZ2, AC005332.4, ENSG00000290793, MIR7153, RNA5SP456, CDC37, MIR1181, RPL18A, AC010883.1, TTC31,
CCDC142, ENSG00000287362, IDH1, IDH1-AS1, RUFY4, NPPC, HM13, KIAA1671, LIMK2, ALG3, EEF1AKMT4, EEF1AKMT4-ECE2, RN7SL382P, MIR449C, CDC20B, MRPS27, TCP11, DLK2, MAP3K5, ENSG00000220412, INTS1, COL1A2, CHMP7, TRAM1, LACTB2-AS1,
LACTB2, XKR9, ENSG00000285579, CA2, ENSG00000253549, ANKRD46, ENSG00000253669, ENSG00000229140, LOC101927822, ADCK5, CIZ1, ZNF185, C1QC, PRKAB2, ENSG00000180867, AC242426.2, ADAM15, KLHDC9, LGR6, ENSG00000237193, PHYH, SVIL, CREM, ANKRD2, RHOG,
OR52N2, SAAL1, ENSG00000255254, KLC2, LOC124902694, ENSG00000111671, RPL13P5, C12orf57, RNU7-1, U47924.2, RERG, PRICKLE1, TNS2-AS1, AC025165.5, TRIM13, MIR3613, FLVCR2, TSHR, LINC02299, DPP8, LOC124900372, LINC02168, GOT2, ENSG00000245768, AIPL1,
SPECC1-DT, MYO18A, SLC16A3, MIR6787, TTR, DSG2-AS1, TIMM44, AC010336.8, TGFB1, ENSG00000224366, LINC03050, AC092431.1, AC106874.1, LINC01849, ACOXL-AS1, GAD1, NFE2L2, AC079305.1, PSMA2P3, AC079354.2, MIR3131, TRPC4AP, PRPF6, AP000553.9, IGLV1-51,
PCNP, ATP1B3, RPSAP31, RPL39L, ENSG00000224032, SNORA13, PHAX, NOL7, ENSG00000261071, SMIM29-AS1, SMIM29, DOP1A, MAP7, MPC1, SNX10, ZPBP, ENSG00000287521, FAM3C, GINS4, CSMD3, AC055788.1, MOB3B, ENSG00000285103, CERCAM, LINC02907,
DNLZ, RPL10, AC245140.2, STPG1, NIPAL3, TAFA3, SLC25A22, PANO1, LTBP3, CCDC83, ENSG00000279742, NECTIN1, ENSG00000254854, ENSG00000260209, LINC02963, CPNE8, ENSG00000257718, C1QL4, TMPO, TMPO-AS1, DENR, ENSG00000287663, ADSS1, AC123784.1, ADAMTS17,
PSMC3IP, AC067852.5, SLC35B1, AC015795.1, SPHK1, C1QTNF1, PHLPP1, ENSG00000288906, AC011511.3, EID2, PFDN4, SEPTIN5, SEPT5-GP1BB, BCRP2, IGLV9-49, AC087591.1, ENSG00000272282, EIF4E3, TIGIT, ATP2C1, PARL, ENSG00000283765, ENSG00000288576, ENSG00000249216, G3BP2,
USO1, ENSG00000248161, FCHO2, ENSG00000272081, LOC340090, H4C2, DNPH1, LMBRD1, ENSG00000217372, LOC102724087, CDK6, CCDC71L, RRS1, RRS1-DT, CXorf58, APOO, ENSG00000226944, SPOCD1, SELL, PRRC2C, AL392046.1, CASP7, AL035078.3, ZFP91, ENSG00000255073,
COX14, AC074032.1, SRGAP1, RNU7-94P, PRKAB1-AS1, PRKAB1, SIRT4, LINC02372, LOC105370061, ALG5, ANKRD10, RN7SL1, ENSG00000259059, LOC646938, ENSG00000291212, MAN2A2, EEF2K, ENSG00000280400, LINC03146, ENSG00000267395, ENSG00000142539, PRNT, HM13-IT1, LINC01426, ENSG00000241754,
GPR156, RPL32P3, CLDN1, ENSG00000225770, LINC00682, ENSG00000233860, PDE5A, AC008522.1, ENSG00000289267, LINC01011, DST, RNF146, ENSG00000216519, GINM1, AL627443.3, MPLKIP, SUGCT, YWHAG, APBA1, AL162412.1, RPGR, DLG3, MYCL, MIR6068, NOTCH2P1,
CACYBP, LOC105371622, C1orf115, IBA57-DT, KIF11, NOC3L, LINC02454, GLIPR1L2, ENSG00000257767, PXN, SBNO1-AS1, ENSG00000260131, TDRD3, AL442128.2, MAN2C1, ENSG00000260274, DET1, ENSG00000173867, LOC100128770, ABCA15P, MIR3185, AC018697.1, PIGN, EIF3G, MIR7974,
ZNF865, ZBTB45, IL18R1, SMPD4BP, MZT2A, ENSG00000237298, AC017104.3, RNU1-134P, CRELD1, LINC03051, GPR160, MND1, BASP1, BASP1-AS1, EDN1, UBE3D, PREP, ENSG00000286084, TPD52L1, ARL4A, STMP1, ENSG00000248538, ERLIN2, LOC102723701, ENSG00000289275,
MTFR1, UBE2V1P4, MRPS2, PIERCE1, SAT1, SAT1-DT, LOC127933115, BTK, RPL36A, RPL36A-HNRNPH2, LOC105378831, CRABP2, CCDC3, OPTN, ENSG00000289266, SEC31B, EML3, ROM1, DPP3, ENSG00000254699, BCO2, ESAM-AS1, METTL25, CCDC59, B3GLCT,
TYRO3, ENSG00000259838, ALDH1A3-AS1, DDX11L10, CIAO3, ZNF423, RN7SL381P, ENSG00000224888, AC129492.2, ARHGDIA, AC123786.3, ENSG00000269139, CTXN1, DNM2, MIR638, NDUFB7, ENSG00000267760, LOC100506405, ANTXR1, TEX261, ENSG00000258881, LINC01964, ENSG00000232788, SACK1D, SLC12A5-AS1,
ENSG00000236352, FAM217B, PCP4, LHFPL7, XYLB, MIR548AQ, SPEF2, OXCT1, ANXA2R, PLK2, LOC124900192, PAIP2, B3GAT2, MAP7-AS1, ENSG00000216621, RNF216, ZNF783, ENSG00000215177, EIF3H, UTP23, PKN3, UBA1, TSC22D3, RNF207, LOC124904769,
RAB13, ENSG00000285641, ABCB10, KAZALD1-DT, ADRA2A, PGAP2, SLC39A13, MIR4300HG, SMCO4, LINC02762, ROBO3, EMP1, FAM133GP, TM7SF3, TBC1D4, ATXN3, SLCO3A1, CALB2, KDM6B, ZSWIM7, RSKR, AC005726.1, NME1-NME2, NME1, NME2,
PPM1D, NT5C, ENSG00000279035, RPLP0P12, ZNF561-AS1, EID2B, AC011500.3, ENSG00000289136, LTBP1, COMT, HDAC10, MIR567, ECT2, RNA5SP158, HNRNPDL, LOC105377366, AC093248.1, CEP120, SHROOM1, KIAA0319, LINC00680, LOC101927293, ENSG00000283352, BEND3, DPY19L1,
AC099681.2, CYREN, PPP1R3B, AC013701.2, NCBP2L, RNU5D-1, ENSG00000286600, ENSG00000291045, PAWRP1, RNF141, IRAG1-AS1, LRRC4C, SLC39A13-AS1, ENSG00000245552, BIRC2, ENSG00000288833, ZW10, ZNF268, ENSG00000259130, ESR2, SERF2, VPS13C, ENSG00000259251, IFT38, ENSG00000283421,
AC096996.3, AC018557.3, PLEKHG4, ZNF778-DT, AC087392.5, SKAP1-AS2, MTMR4, ENSG00000289147, ENSG00000279066, CCDC194, ATP6V1E2, RHOQ, DUSP11, ENSG00000248821, SCN2A, FKBP7, HIBCH, SATB2, LOC102724849, C20orf203, ENSG00000283142, LOC101929863, SLC25A1, ENSG00000233720, LINC01322,
PPA2, RAB33B-AS1, NEK1, TMEM267, AC114956.3, DUSP1, SLC18B1, SCAF8, H2AZ2, CDK14, ENSG00000273297, GFRA2, PDLIM2, TRIB1, NDUFB6, GAS1RR, ALG13, HCRTR1, NTRK1, VSIR, IDE, ELF5, API5, CELF1, SLC25A45,
ENSG00000290026, AP001781.1, LINC00543, AL132801.1, ELL3, RN7SL736P, ENSG00000263237, CES3, ENSG00000279174, RASD1, RAD51D, HEXIM1, AC142472.1, AC015967.1, TMEM91, IRGQ, ST3GAL5, KCTD18, RAMP1, RRBP1, MIR6815, POLR3H, DHX30, EPB41L4A-DT, TCERG1,
ASF1A, AC073842.1, LUC7L2, CEBPD, RNU6-559P, CDC26, CCNB3, FAM156A, RPS4X, LINC01144, ZRANB2-DT, ENSG00000290651, SYT9-AS1, KRTAP5-14P, MUCL1, DHRS4L1, CCDC175, AC051619.7, MAP2K1, PAGR1, ENSG00000281348, AP1G1, PLCD3, ENSG00000263798, NPC1,
HOOK2, ENSG00000267786, BBC3, HNRNPLL, SMOX, OSBP2, CPNE4, AC063976.1, ENSG00000223586, SDK1, AZGP1P1, CBLL1, CBLL1-AS1, GFI1B, KCNT1, LCN8, CAMTA1, NSUN4, RN7SKP272, KCNH1, ENSG00000234233, NR1H3, CCS, CCDC87, ENSG00000231793,
WNT1, SLC4A8, SLC4A8-AS1, MIR148B, NABP2, USP15, MIR6125, ENSG00000237092, YY1, DNASE1, CRYM, CAMTA2, AC004771.3, RNU6-826P, ENSG00000251550, USH1G, OTOP2, MIF4GD-DT, GAA, APBA3, MRPL54, PPP5C, ANKRD39, CATIP, GDF5,
DSN1, APP, APP-DT, LOC105374235, RPS3A, IRGM, UNC5CL, SLC35B2, BEND6, ADGRB3, INHBA, LRRD1, AZGP1P2, LOC254896, ENSG00000284956, INSL6, SECISBP2, MIR601, AL161731.1, GRPR, ENSG00000223546, TRIM45, AL591895.1, LINC01516, NCOA4,
CYP2E1, ARFGAP2, LOC124900305, EI24, PYM1, ENSG00000257129, BCL2L2, FNTB, ENSG00000259474, MRPS34, EME2, GRIN2A, FBRS, ENSG00000260057, KSR1, LINC00910, MIF4GD, ENSG00000276397, ASAP2, ENSG00000239899, ATP6V1B1-AS1, ENSG00000232504, ENSG00000226856, KCNE1, MTFP1,
RBM15B, H3P13, LOC124906319, JADE1, PRLR, NADK2, AL583803.1, MIR6838, STEAP1, RNY1P11, ENSG00000288583, RNU4-15P, TMEM31, AL354919.2, ZRANB2, ENSG00000285847, ENSG00000286378, TP53BP2, ENSG00000288999, TYSND1, PPFIBP2, ATG13, HARBI1, MS4A6E, AP005273.2,
MRPL11, AP003119.3, PEX5, AC018653.1, FAR2-AS1, ENSG00000139323, GALNT4, ENSG00000270344, USP44, ENSG00000258537, FRMD6, ZNF839, ENSG00000251161, WDR73, UNKL, AC004584.1, TGIF1, AC020908.1, LOC124904701, PSMC4, HS1BP3, BCYRN1, LINC01116, LINC01117, CFLAR-AS1,
NAA20, CEBPB, SYCP2, UQCRC1, NCBP2, NCBP2AS2, SPOCK1, RPL26L1, RPL26L1-AS1, AL021918.3, AL590867.1, DGAT1, PCA3, GNA14-AS1, TFE3, RTL9, SLC25A5, SLC25A5-AS1, ERRFI1, SRSF4, DIPK1A, LRRC71, RBBP5, ELK4, RNU5A-8P,
POLR3A, KIAA1549L, TIGAR, ENSG00000178734, TRAV13-1, TRAV8-6, Z97653.1, MAPK8IP3, LYRM9, ENSG00000266202, ENSG00000263370, PSMD3, AC009720.1, DCXR, DCXR-DT, KHK, BOLA3, BOLA3-DT, ENSG00000236307, EFHD1, ENSG00000182621, KCNB1, IGLV1-47, ENSG00000223398, TREX1,
NAA50, IGSF11, SOX2-OT, AC097372.1, AL031123.5, SIRT5, RADIL, AUTS2, TMBIM7P, GATAD1, AGBL3, LOC729732, ENSG00000284613, CSGALNACT1, NRG1, TMEM141, ENSG00000272896, FBXO6, MARCKSL1, CRYZ, TYW3, H3P3, RWDD3, RWDD3-DT, ENSG00000235371,
P4HA1, ENSG00000255533, BRD9P1, ALG1L9P, H2AX, LOC107984399, LINC00327, BIVM, RN7SL523P, KIF26A, ENSG00000289840, ENSG00000258748, SV2B, ARL6IP1, ENSG00000260342, VPS35L, SH2B1, TUFM, HIC1, MYO1D, MYO1D-DT, RFFL, ENOSF1, ENSG00000289624, MARCHF2,
ZNF491, AC243967.3, REV1, ENSG00000226644, ENSG00000286022, AL121899.4, RBPJL, ADORA2A, PLXNA1, RNU6-678P, HERC6, CASP6, NPY1R, HEBP2, ENSG00000215878, LOC105375118, ACHE, CCAT2, ENSG00000225511, ENSG00000290644, IGBP1, ZBTB33, TMEM51, TMEM51-AS1, ENSG00000289041,
ENSG00000231547, NDUFV1, NDUFV1-DT, AC068987.2, AC034102.7, TAFA2, MDM2, RPS17, ENSG00000284803, ENSG00000278013, RCCD1, TM2D3, ENSG00000289028, GDPD3, ELMO3, SLC7A6, SENP3, ENSG00000154874, ENSG00000291090, H3P41, RND2, BTBD17, SNHG16, MIDN, RND3,
MIR99AHG, TIPARP, TRPC3-AS1, ENSG00000271538, LYSMD3, LRP11, VPS37D, NOM1, ENSG00000248235, AC007991.3, AL161449.2, SLC27A4, DNAJC11, RNU1-8P, DCLRE1B, AP4B1, ITLN2, FAS, GDPD5, ITFG2-AS1, MORN3, AJUBA, ENSG00000258457, TINF2, ENSG00000289979,
ENSG00000279410, THAP11, SHBG, FXR2, LOC105371789, CDK3, AC011509.3, AC005381.1, MTHFD2, AC073263.2, EIF2AK3, RPIA, LIMS1, AC105402.4, CAB39, PCNA, CDS2, BCAS4, HLCS, ESS2, IGLVV-66, APOL2, SCO2, KCTD6, AC116036.2,
AC078828.1, STK32B, SEC24B, SEC24B-AS1, ENSG00000288892, TRAM2, TRAM2-AS1, ENSG00000226840, POLM, LINC03211, ZNF282, BMP1, LOC101927413, DEPTOR, ENSG00000245330, FRG1HP, AL807740.1, LOC130932201, RGS4, TLR5, LOC105376387, FADS2, SLC3A2, RSF1, AAMDC,
COPZ1, TBC1D21, ENSG00000260624, RHOT2, ENSG00000289281, SYT17, AC113189.1, AC104984.3, NGFR, JMJD6, METTL23, IGFL4, TRIB2, ZNF638, MIR6809, ENSG00000289265, GNAS, TTLL12, ENSG00000288718, PCCB, ENSG00000242017, LINC02068, CC2D2A, PARM1, XTBD1,
ENSG00000285639, FAM184A, ENSG00000105889, AC007566.1, RNY4, ENSG00000284610, ENSG00000290829, CPSF1, AC233992.3, TMSB4XP4, ENSG00000226048, ENSG00000289452, FADS1, ENSG00000235910, LINC02823, TRAV40, MAP4K5, ATL1, ENSG00000287439, ENSG00000258665, SNHG20, SEC14L1, SCARNA16, MIR6516, CCBE1,
AC010776.2, RTN2, ENSG00000243491, FIGLA, PARTICL, MRTFA, AC125613.1, MMRN1, RNU6-948P, ENSG00000250910, GUSBP1, ENSG00000251604, RNF14, ENSG00000249738, IL12B, CARMIL1, KIFC1, ENSG00000202360, AQP7, LOC105376020, RAP2C, RAP2C-AS1, ENSG00000284657, KLHL12, RRP12,
SEMA4G, ENSG00000270435, ALG10, SOCS2, AC023300.1, ENSG00000260103, AC012435.3, UNC45A, NDUFB10, SCNN1G, PRR14, GALNS, TRAPPC2L, ARRB2, ADAMTSL5, PRKACA, COX6CP7, RNU6-433P, MAT2A, LINC01856, SCN3A, TMEM230, ENSG00000278410, SULF2, ENSG00000284516,
TIGD2, LINC02236, LOC101928505, HBEGF, FGFR4, ENSG00000289863, HLA-B, ENSG00000228432, AL671883.3, NCOA7, SFRP4, AC002458.1, MTMR9, AF131216.4, ZNF34, EEF1A1P31, ZZZ3, RNU6-1309P, AL138899.1, CFAP58, CFAP58-DT, AP001360.1, LINC02449, CASC18, DDX55,
TRAV41, ENSG00000258524, PPCDC, ENSG00000227790, ENSG00000290377, AC087683.2, ENSG00000287250, DNAH7, MAP2, SPEGNB, AC078852.2, PRDM8, PRSS48, GHR, ENSG00000216657, ENSG00000289975, LRFN2, LOC107986763, AC083862.3, OXR1, ENSG00000291061, DNM1, ENSG00000289245, ENSG00000280116, LINC01285,
ABI1, PGAM1, PTPRE, RPS6P17, MYL6B-AS1, MYL6, AC007637.1, SLC24A1, INTS14, ULK3, ADAMTS7, ABR, CFAP52, GALK1, MREG, THOC5, SLC26A6, SLC9C1, SEMA5B, PIK3CA-DT, ZNF639, ABCC5, LOX, DCDC2, PSORS1C1,
AKAP7, ENSG00000214106, SLC39A14, PLPP6, SHOC1, RAPGEF1, KCND1, MAGIX, FAM41C, TMEM201, ENSG00000203709, SH3BP5L, MIR3124, MXI1, LOC124906938, TP53I11, MIR6760, AC073657.1, ECI1, ENSG00000260338, SOCS1, NKIRAS2, RAB37, ENSG00000274892, RPRM,
DNPEP, DNPEP-AS1, DTD1, RPN2, AC004069.1, LINC02268, TAP2, ENSG00000250264, GCLC, LINC00574, SNX10-AS1, SEPTIN7, CYP51A1, CYP51A1-AS1, STAU2, MROH1, FAM199X, BOLA1, MIR3155A, MIR3155B, TRIM8, ENSG00000272933, SVIP, AC006299.1, BDNF,
TBX10, ENSG00000285693, LINC02552, ENSG00000258325, RPAP3, ENSG00000257433, NGDN, JKAMP, L3HYPDH, PCNX1, OIP5, NUSAP1, DAPK2, AC022523.1, CES5A, USB1, AC126773.6, NQO1-AS1, INPP5K, LOC101927369, AC100793.2, UBTF, LRRC37A3, ENSG00000288704, LOC100507562,
AL389889.1, Z95114.4, BDH2, NR2F1-AS1, INSYN2B, ENSG00000288735, AC104453.1, CD58, ENSG00000275406, ENSG00000226191, ENSG00000289367, CPT1A, LOC124900316, AGAP2-AS1, AC004825.2, ENSG00000286884, CEMIP, USP7, ENSG00000239203, CDC42EP4, CBX4, IL27RA, AC022098.2, GMFG, SAMD4B,
AC011445.2, MYCN, FBXO11, ENSG00000236255, RNU6-474P, MC3R, UMODL1-AS1, SDF2L1, NDUFA6, NDUFA6-DT, ENSG00000250914, ENSG00000226149, WEE2-AS1, SSBP1, BX255925.4, BX255925.1, PGK1, ATP7A, ENSG00000248503, ENSG00000228372, H2AC21, KIFAP3, DRC8, ENSG00000272195, DDIT4,
LINC02764, SORL1, SORL1-AS1, GGACT, IMP3, NOL3, CCDC144CP, MGAT5B, TK1, AFMID, USF2, MIR4531, MARCHF7, AC009961.1, ADNP-AS1, AL021878.2, ENSG00000250767, CAMLG, LOC105377730, WRNIP1, DHX16, LOC124900217, TRGV9, KCND2, SPAG1,
H6PD, MIR4253, AC092807.3, BATF3, NPAT, ATM, RN7SL688P, PTMS, MARCHF9, RNA5SP382, TRAV13-2, MIR4505, AL132642.1, ENSG00000230515, LOC101929510, LOC100506235, BCL11A, ANKRD53, TCF7L1, RN7SKP152, KCTD8, HERC5, AC098798.1, ENSG00000151611, ETFDH,
C4orf46, NHLRC1, ENSG00000228624, PEX7, TRGV1, EXD3, NOXA1, AL137026.3, FHIP2A, SBF2-AS1, ENSG00000289976, ACCS, AC125807.2, ATXN7L3B, TNFRSF19, TRAV8-3, MDP1, ENSG00000260669, LINC00609, CHRNA7, SNX33, TMC7, AC118754.2, P3H4, AKAP8L,
ASTL, UBE2E3, ENSG00000236153, NMUR1, H1-10, LINC00886, TLR6, ELL2, AC104123.1, ENSG00000289170, FAM50B, LINC01149, ELFN1, ENSG00000289345, ENSG00000289052, NRARP, MEAF6, LOC374443, VDR, RABGGTA, AL096870.6, AL096870.8, NEDD4, SYNM, ENSG00000259475,
ZC3H7A, AC010654.1, ENSG00000271495, CMTM3, RILP, LOC105371749, ENSG00000256826, GIPC3, NCKAP1, DIDO1, MIR5092, ENSG00000290017, NSG2, ENSG00000288805, BAIAP2L1, AC006974.1, ZNF777, PKIA-AS1, TONSL, ENSG00000169093, MSL3, CCN1, LIX1L-AS1, RBM8A, ENSG00000280778,
ENSG00000289565, LPGAT1, LPGAT1-AS1, EHD1, AC011603.3, TRAV2, ENSG00000230157, LINC02352, NR2F2-AS1, VKORC1, ENSG00000260472, DYNC1LI2, DYNC1LI2-DT, POLG2, PLEKHJ1, MIR6789, SF3A2, RPS19, RNU4ATAC, ENSG00000265451, STK4, STK4-DT, PRSS12, NPR3, LINC02118,
RBM22, AL136361.1, CEP162, PDGFRL, TMEM65, PHEX, DDX3P2, LINC00466, UTP25, RNA5SP323, AL357127.1, PLCB3, ALG10B, SLITRK5, MIR4500HG, TRAV5, GCH1, NMB, TAF15, AC015849.2, ENSG00000185168, AC005258.2, RFX2, TXNDC9, EIF5B,
FTCDNL1, MIR1244-1, CTSA, LOC101928796, FTCD, CHCHD10, CCR1, ELP6, ENSG00000239828, TEX55, PXYLP1, SIAH2, ENSG00000289005, MELTF-AS1, GIMD1, SPMIP4, TRG-AS1, SRRM3, ENSG00000228393, MATN2, ENSG00000235819, ASB6, ENSG00000282840, EOLA2, EOLA2-DT,
PTPRU, RNU6-1177P, S100A13, S100A1, ENSG00000223503, LAMC1, C11orf86, AP007216.1, SLC2A14, UBC, ENSG00000214900, C16orf95, C16orf95-DT, AC135178.4, KRABD2, SRCIN1, AC100778.1, AC100778.4, MKNK2, ZNF763, PIK3R2, ENSG00000268173, LINC00664, MAP4K3, TMEM127,
SEMA4C, BZW1, BZW1-AS1, ENSG00000229421, TUBB2A, CD164, AL359711.2, BBS9, ENSG00000231170, EXTL3-AS1, LZIC, NMNAT1, AL357140.2, MYOM3, ZNF692, ZNF692-DT, GATA3-AS1, BAMBI, AL157893.2, GSTO2, KRTAP5-5, TRAV8-2, TOMM20L, ENSG00000258658, HSPA2-AS1,
HSPA2, LOC105370921, ZNF319, CTCF, ENSG00000177337, PRMT1, SDC1, LINC01159, CDRT15P3, PSMD14-DT, SRXN1, TAMM41, POLR2H, TMEM44, ENSG00000229334, ENSG00000162840, ENSG00000289942, RNU7-194P, PSMB9, TAP1, RGL2, ENSG00000289100, AC072054.1, TRBV8-1, ENSG00000253677,
USP27X-DT, USP27X, PABPC4, TACR2, EXT2, PHLDA1, MIR759, FOXA1, FANCI, ENSG00000260678, UQCR11, ENSG00000267059, RN7SL402P, AC009486.2, ANKRD36, KAT2B, RNU6ATAC24P, ENSG00000248926, EXOC3, ENSG00000197536, ENSG00000283782, RNU6-527P, INTS15, ABCB8, LOC105375594,
FABP12, RIGI, ZNF438, TMEM134, CREBZF, ENSG00000238344, AL359317.1, MESP1, GRN, MLLT1, LOC124904784, LOC105374796, COBLL1, H3P9, TMBIM1, MIF, CCR5, PHF7, RNU2-37P, RUVBL1-AS1, LSG1, NAA50P2, CCDC110, ENSG00000249679, SLC38A9,
LY6G5C, HLA-DMA, ENSG00000248993, KCNK5, ENSG00000290002, TRBV20OR9-2, ENSG00000270259, ZCCHC18, ENSG00000227008, OBSCN-AS1, AC090791.1, DGKZ, SNX15, HOXC10, ENSG00000251151, ENSG00000273049, RDH5, FUT8, ENSG00000276116, CCPG1, PIERCE2, ALDH1A2, BACC1, GH2, LONP1
